# GOMF_PRE_MRNA_INTRONIC_BINDING

Organism: Homo sapiens
Source: MSigDB 2026.2.Hs, GO molecular function

pre-mRNA intronic binding

Members (13):
- ELAVL4 (ELAV like RNA binding protein 4)
- EP300 (EP300 lysine acetyltransferase)
- HNRNPA2B1 (heterogeneous nuclear ribonucleoprotein A2/B1)
- HNRNPL (heterogeneous nuclear ribonucleoprotein L)
- RBM20 (RNA binding motif protein 20)
- RBM24 (RNA binding motif protein 24)
- RBM4 (RNA binding motif protein 4)
- RBM41 (RNA binding motif protein 41)
- RBM7 (RNA binding motif protein 7)
- RBPMS (RNA binding protein, mRNA processing factor)
- RNPC3 (RNA binding region (RNP1, RRM) containing 3)
- SOX9 (SRY-box transcription factor 9)
- TARDBP (TAR DNA binding protein)

Exact source: GO:0097157
